# absent tail bud

Organism: Xenopus tropicalis
Source: Xenbase phenotype annotations

Absence of tail bud.

Genes whose perturbation gives this phenotype (3):
- pqbp1 (polyglutamine binding protein 1): morpholino injection PMID:25209246
- smad3 (SMAD family member 3): morpholino injection PMID:17112317
- tbx2 (T-box 2): morpholino injection PMID:17112317

Identifier: XPO:0103316
Synonyms: missing tail bud
